Echovirus E4 VP1
Homo sapiens, Enrichr library Virus-Host PPI P-HIPSTer 2020

Set type: human proteins that interact, or are predicted to interact, with a virus or viral protein
Resource: http://phipster.org/

Genes (40):
YWHAB, CFHR5, CD55, CFH, FN1, ITGA4, VCAM1, SVEP1, STAT1, BAG3, SFN, CFHR4, C4BPB, NPM1, YWHAH, ICAM1, SRC, ARHGEF4, SELP, YWHAZ, CSMD2, BRCA1, CFHR3, CFHR2, GRB2,
CSNK2A1, CD8A, STAT3, YWHAG, ATM, YWHAE, SRPX, FBLN7, EP300, LILRB2, CFHR1, CSMD1, YWHAQ, UBC, TUBB
